# decreased oxygen consumption

Organism: Mus musculus (genes given as human orthologs)
Source: Harmonizome dataset MPO Gene-Phenotype Associations
Set type: phenotype
Association: gene-phenotype associations from phenotyping studies of knockout mice
Measurement: association by various assays depending on phenotype

less than the normal rate at which oxygen enters the blood from alveolar gas; this is equal in the steady state to the consumption of oxygen by tissue metabolism throughout the body (Mammalian Phenotype Ontology, MP_0005290)

Genes (53):
SIRT3, BRS3, HRH3, MC4R, POMC, EGLN2, NMU, ACOT13, CUL7, UBE2B, EPO, UMOD, NCOR2, NPY1R, LEP, PPARGC1A, IL18, SNIP1, UCP1, ZEB1, KDM3A, GNAS, CSPG4, TMEM68, CEACAM1,
NCOA3, FGF21, CEP19, MECOM, NPBWR1, NIPSNAP1, TBC1D4, SQSTM1, FFAR3, APLN, TNFAIP1, ASNS, PEDS1, ANGPTL6, CTF1, OMA1, CISD2, BRPF1, BSCL2, PPARGC1B, GPD2, HINT1, SFRP2, CCDC80, LEPR,
GRIN2D, PRPSAP2, PNPLA2

Link: http://www.informatics.jax.org/searches/Phat.cgi?id=MP:0005290
